Organism: Homo sapiens
Source: Enrichr library Rare Diseases GeneRIF Gene Lists
Set type: genes associated with a disease
Resource: https://www.ncbi.nlm.nih.gov/gene/about-generif

Genes (46):
CYP4A11, VEGFA, FN1, FGF23, PTH, LAMB2, PRKAA1, PROC, KCNMB1, ACE, IL18, IAPP, GRK4, ADAMTS13, ACE2, ITGB1, B2M, SRC, PLCE1, HMOX1, PDGFD, IL10, AMBP, CCN2, ADRB1,
BMP5, BMP7, CDKN2A, ADIPOQ, MIR29A, ADRB2, KL, RNLS, NR3C2, MTHFR, CHGA, WT1, IL22, STAT3, MLXIPL, MPO, MYH9, TGFB1, APOL1, SHH, FYN

Gene list: Nephrosclerosis
